# fracture

Organism: Homo sapiens
Source: Harmonizome dataset GeneRIF Biological Term Annotations
Set type: biological term
Association: gene-biological term associations from literature-supported statements describing functions of genes
Measurement: association by literature curation

Genes (88):
GH1, CSF1, EGF, MATN3, CYP19A1, LTBP2, CST3, GREM2, PPARG, LRP5, CIITA, S100B, P2RX7, SULT2A1, NEWENTRY, GDF5, RUNX2, ADRA1A, GC, ALOX12, MMP7, LEPR, CYP21A2, WNT16, CASR,
COL1A1, GRK4, COL1A2, VDR, TGFBR1, SFRP4, CCN1, GIPR, CYP27B1, IGF1, CRTAC1, ADIPOQ, SOST, NGF, BGLAP, BMP7, ANKH, ESR2, VEGFA, TNFSF11, CLEC16A, FTO, FTCDNL1, TGFB1, CTNNB1,
DKK1, CDX2, TNFRSF11A, BGN, BMP2, CLCN7, PRDM2, FGF23, TGFBR3, JAG1, SLC6A18, PTH, NEB, PLCL1, PCOLCE, B2M, COMT, RETN, MC4R, TNFRSF11B, LRP4, IL1A, CD44, POSTN, THSD7A,
CER1, ITGB3, CCN2, CRP, IFNG, SEMA7A, MMP12, COL3A1, SPP1, CMKLR1, LEP, MTHFR, ESR1
